Organism: Mus musculus
Source: Mouse Genome Informatics, Mammalian Phenotype annotations of single-gene genotypes

Genes whose perturbation gives this phenotype (2):
- Bnip3l (BCL2/adenovirus E1B interacting protein 3-like): Bnip3l<tm1.1Gwd>/Bnip3l<tm1.1Gwd> PMID:17420462
- Fgfrl1 (fibroblast growth factor receptor-like 1): Fgfrl1<tm1.1Ptew>/Fgfrl1<tm1.1Ptew> PMID:19383940

Further genes annotated to more specific terms (33):
Ank1 Bpgm Brd1 Cbfb Cd59b Chrna7 Chrnb2 Cpox Dcc Diaph3 Fancd2 Fbxo7 Hemgn Ifng Irf2bp2 Kit Klf1 Lcn2 Mcm3 Mirc12 Pdgfb Picalm Pklr Plek2 Polg
Prkab1 Rplp1 Rps12 Slc48a1 Spta1 Tsc22d3 Ttc7 Unc93b1

Phenotype: abnormal erythroblast number
altered number of the nucleated precursor of erythrocytes
Identifier: MP:0011177
Parent terms: is a abnormal erythroblast morphology; is a abnormal myeloid cell number
Child terms with annotated genes: increased erythroblast number (25); decreased erythroblast number (11)
